microRNA set: embryonic cleavage (GO:0040016)
Species: Rattus norvegicus
Database: miEAA, GO Annotations indirect mature

microRNAs (2):
- rno-miR-141-3p
- rno-miR-133a-5p
